# developmental and epileptic encephalopathy 63

Organism: Xenopus tropicalis
Source: Alliance of Genome Resources disease annotations
Evidence codes: IEA electronic annotation

A developmental and epileptic encephalopathy characterized by onset in the first months to years of life of refractory infantile spasms and myoclonic seizures and evere to profound developmental delay that has material basis in homozygous or compound heterozygous mutation in the CPLX1 gene on chromosome 4p16.

Associated genes (1):
- cplx1 (complexin 1): implicated via orthology, IEA based on CPLX1 (Hsa)

Identifier: DOID:0080426
Synonyms: CPLX1-RELATED CONDITION; DEE63; early infantile epileptic encephalopathy 63; EIEE63
Parent terms: is a early infantile epileptic encephalopathy; is a autosomal recessive disease; is a developmental and epileptic encephalopathy
